Organism: Gallus gallus
Source: Gene Ontology annotations
Aspect: molecular function
Evidence codes: IEA electronic annotation

Genes annotated directly (1):
- OGG1 (8-oxoguanine DNA glycosylase): enables, IEA

Further genes annotated to more specific terms (1):
- MUTYH (mutY DNA glycosylase)

GO term: oxidized purine nucleobase lesion DNA N-glycosylase activity
Catalysis of the removal of oxidized purine bases by cleaving the N-C1' glycosidic bond between the oxidized purine and the deoxyribose sugar. The reaction involves the formation of a covalent enzyme-substrate intermediate. Release of the enzyme and free base by a beta-elimination or a beta, gamma-elimination mechanism results in the cleavage of the DNA backbone 3' of the apurinic (AP) site.
Identifier: GO:0008534
Synonyms: oxidized purine base lesion DNA N-glycosylase activity
Parent terms: is a oxidized base lesion DNA N-glycosylase activity
Child terms with annotated genes: 8-oxo-7,8-dihydroguanine DNA N-glycosylase activity (2)
